Gene set: FOXJ3
Species: Homo sapiens
Database: Enrichr library Enrichr Submissions TF-Gene Coocurrence
Set type: genes that most often occur with a transcription factor in gene lists submitted by users
Resource: http://amp.pharm.mssm.edu/Enrichr

Genes (299):
AARS1, ADAM10, AFF1, AFF4, AGO2, ANKRD10, ANKRD12, APBB2, APP, APPBP2, ARHGEF12, ARID1A, ARID1B, ARID2, ARID4B, ARID5B, ARPP19, ASH1L, ATF1, ATF6, ATP11B, ATP1B1, ATXN1, ATXN2, BACH1,
BAZ2A, BBX, BCL2, BCL6, BCLAF1, BHLHE40, BPTF, BRWD1, BTG1, CAB39, CAMSAP2, CANX, CARMIL1, CBLB, CCDC6, CCND1, CD44, CDK6, CDKN1A, CDKN1B, CELSR1, CEMIP2, CEP350, CHD2, CHD6,
CHD7, CHD9, CLIC4, CLOCK, CLSTN1, CLTC, CNOT4, CREB1, CREBBP, CRKL, CSDE1, CSNK1A1, CSRP1, CTDSP2, CTNND1, CYTH1, DDIT4, DDR2, DMTF1, DNAJB1, DNMT1, DNTTIP2, DPYSL2, DUSP1, DYRK1A,
E2F2, EFCAB14, EFNA2, EGR1, EIF3A, EIF4G1, EIF4G2, EIF4G3, EIF5, ELK4, ENAH, EP300, EPRS1, ERBIN, ETS1, ETS2, FAM117B, FAM20B, FAT1, FBXO11, FEM1C, FHL2, FLNB, FNBP4, FOS,
FOXN3, FOXO1, FOXO3, FOXP1, FYN, G3BP1, GADD45A, GADD45B, GATAD2B, GNAS, GNB1, GPI, GSK3B, HEATR1, HES1, HHAT, HIF1A, HIPK2, HMGA2, HMOX1, HNRNPR, HNRNPU, HOOK1, HOOK2, HP1BP3,
HSPA4, HSPA8, IER3, IGF1R, INSIG1, IQGAP1, IRF2BP2, ITM2C, JADE2, JARID2, JMJD1C, JUN, KAT6A, KAT6B, KDM3A, KDM5B, KIF1B, KLF6, KLF9, KLHL21, KLHL24, KMT2A, KMT2C, KTN1, LCOR,
LPP, LRIG1, LRRFIP1, MACF1, MAP4K4, MAPK9, MAT2A, MATR3, MBNL1, MBNL2, MCL1, MED13, MED13L, MEF2A, MEF2C, MEF2D, MELTF, MGA, MLLT10, MTF2, MYC, MYCBP2, MYH9, NCOA3, NCOR2,
NEDD4L, NF1, NFAT5, NFATC3, NFE2L2, NFIA, NFIB, NIPBL, NLRP6, NR3C1, NRIP1, NUFIP2, NUP153, OGA, PAFAH1B1, PARP1, PBX1, PCM1, PDPK1, PHACTR4, PHC3, PHF21A, PHF3, PHIP, PIK3R1,
PITRM1, PKN1, POLR1B, POLR1G, POU2F1, PPP1R12A, PPP2R5E, PRNP, PRRC2C, PTEN, PTK2, PTP4A1, PTPN1, PTPN12, PTPRF, PUM1, PUM2, PXDN, RAD23B, RASA1, RERE, RGS2, RLF, RNF38, ROCK2,
RORA, RPRD2, RREB1, RSBN1, RTN4, RUNX1, SATB1, SERBP1, SETD5, SLC38A1, SLC38A2, SMAD3, SMG1, SNX13, SOCS2, SOX4, SP1, SP3, SPAG9, SPEN, SPRED2, SPTAN1, SQSTM1, SRCAP, SRRM1,
SSBP2, STAT1, STAT3, SYNE2, TAOK1, TBL1XR1, TCERG1, TCF12, TCF4, TCF7L2, TEAD1, TENT4A, TFRC, TGFBR2, TIAM1, TIPARP, TJP1, TLK2, TNPO1, TNRC6B, TRAF3, TRIB1, TRIM33, TRIO, TSC22D2,
TSC22D3, TUT4, TXLNA, TXNRD1, UBR5, USP1, USP24, VAV3, VGLL4, WAC, WNK1, WSB1, YBX1, YWHAZ, ZFHX3, ZFP36, ZFP36L1, ZMIZ1, ZMYM2, ZMYM4, ZMYND8, ZNF148, ZNF292, ZZZ3
